Organism: Homo sapiens
Source: DISEASES (Jensen lab), knowledge channel; confidence from 1 to 5

Genes annotated directly (2):
- ITPKC (inositol-trisphosphate 3-kinase C): confidence 5, MedlinePlus
- TEK (TEK receptor tyrosine kinase): confidence 5, MedlinePlus

Term: ICD10:I8
